PMC7801601-41467 2020 20378 MOESM4 ESM.xlsx-Supplementary Data 1-Synergy Up Coding Genes
Homo sapiens, Enrichr library Rummagene signatures

Study: PMC7801601
Set type: gene sets mined from supplementary tables of open-access papers
Resource: https://rummagene.com/

Labelled up (246):
CCDC122, NOS1AP, GDF15, TECPR1, ACCS, ZBTB17, PHF2, SLC39A13, POLD4, MMP14, STK32C, TRAPPC9, MAFB, LRRC49, CD70, ADAMTSL5, NCF1, JUND, SELENOS, MLXIPL, PACS2, TARS3, MKNK2, SLC24A3, HMOX1,
LEPROT, MAPRE3, WHAMM, PPP1R26, WBP1, BTG2, SHISA4, ZNF786, RND3, CHMP4B, POLR2L, DOCK10, ZMAT3, MAP4K4, TP53INP1, ZNF277, ATP6AP1, AMZ2, VPS28, GPR162, CRYBG3, TM7SF2, SLC67A1, THYN1, TIGAR,
NAB2, FIP1L1, TANK, CPNE8, TNFRSF10B, DUSP11, B3GNT9, MYOF, VPS33B, EEPD1, MORC2, TRAF3IP3, FRAT1, PPIL4, MGAT1, USP40, NCF1B, GLIPR2, LPIN3, PLXNB2, SLC35A1, GAS6, LMO2, SIPA1L2, TMEM219,
MKNK1, ARSA, SKIC2, NLRP1, NCF1C, LCMT1, ISYNA1, AKAP9, ANAPC16, RHOC, HEBP1, FBXO32, ADAMTS13, DUSP4, MIB2, CCDC159, RPL28, ZBTB7A, RPLP1, PTGS1, HADHB, SLC35D2, AGRN, NARF, ACADS,
CITED4, LAPTM5, TMTC2, PEPD, FBXO44, SMPD1, KRT8, GADD45A, SMAP1, GDI1, JOSD2, ARRDC1, ITGB2, NINL, ZNF274, RALGDS, SH2B3, CTC1, MAPK8IP3, FHIP1B, DNAJC10, TSC22D2, RTL5, CCS, COL7A1,
ANPEP, TFE3, DDRGK1, ACAD10, MTRES1, SCRN2, FSTL3, PRSS12, TNFRSF10C, CACNB3, RHBDF1, TNFSF9, DGAT1, MAST3, SQSTM1, UCN, CSTB, CFD, ZNF467, ZNF562, DHRS3, PLXDC2, CD86, SMARCD3, ARHGEF3,
LRRC8A, UBE2F, TESK1, BORCS7, LAMC1, NLRP3, TBCC, MAP3K1, DCPH1, ACADVL, LMAN2L, APLP1, TCEA2, PTGFR, ANKRA2, TNFRSF10D, LYRM9, PLIN2, ZNF784, FAM43A, RRM2B, ZNF561, FAM50A, AKNA, ZNF641,
DUSP6, CCDC88B, DHRS7, SASH1, TOM1, ITPRIPL2, VPS33A, TMEM63A, PABPC1L, CDC50A, PMAIP1, NR2C1, SLC35D1, CDKN1A, MOSMO, LAT, SSBP4, HEXB, BBS4, CIRSR, FTL, ZNF266, SELENOM, CHPF2, IFNGR1,
FBXL2, ATG4A, MDM2, LAMP1, FUCA1, SERTAD1, CHMP2A, HBEGF, ZFP36L1, ERMARD, CD81, EGR1, PPP2CB, ELL2, DRAM1, CHMP4BP1, MACO1, ATG16L2, FAM219B, OSBPL7, SAT1, TGFA, SMAD7, CCDC180, VAMP5,
OSCAR, GRIPAP1, TRAPPC6A, SBF1, ZFAND3, PDE1B, SESN2, FHIP2B, LRRC25, EEIG1, RAP2B, TNFRSF10A, PRR16, BRK1, JUN, CRTC1, IER5, MIER2, MERTK, BEND6, BBC3
